Organism: Danio rerio
Source: Alliance of Genome Resources disease annotations
Evidence codes: IEA electronic annotation

Associated genes (1):
- cfap43 (cilia and flagella associated protein 43): implicated via orthology, IEA based on CFAP43 (Hsa), Cfap43 (Mmu)

Disease: spermatogenic failure 19
A spermatogenic failure that is characterized by autosomal recessive inheritance of sperm flagellar morphological abnormalities that has material basis in mutation in the CFAP43 gene on chromosome 10q25.
Identifier: DOID:0070170
Synonyms: SPGF19
Parent terms: is a autosomal recessive disease; is a spermatogenic failure
